# normal S-phase DNA damage checkpoint during cellular response to hydroxyurea

Organism: Schizosaccharomyces pombe
Source: PomBase single-locus phenotype annotations

A cell cycle checkpoint phenotype in which the S-phase DNA damage checkpoint (also known as the intra-S phase DNA damage checkpoint) is normal (i.e. indistinguishable from wild type) when the cell is exposed to hydroxyurea. The S phase DNA damage checkpoint slows progression through S phase in response to DNA damage.

Genes whose perturbation gives this phenotype (2):
- dma1 (mitotic spindle checkpoint ubiquitin ligase Dma1): dma1-I194A (amino_acid_mutation, Not assayed or wild type, Other) PMID:36138017
- rad17 (RFC-like checkpoint protein Rad17): rad17-d14 (amino_acid_mutation, Not assayed or wild type, Enzyme assay data) PMID:10683155

Identifier: FYPO:0004601
Synonyms: normal intra-S phase DNA damage checkpoint during cellular response to hydroxyurea; normal mitotic S-phase DNA damage checkpoint during cellular response to hydroxyurea; normal S-phase DNA damage checkpoint activation during cellular response to hydroxyurea; normal S-phase DNA damage checkpoint during cellular response to HU; normal S-phase DNA damage checkpoint during cellular response to hydroxyurea during mitotic cell cycle; normal S-phase DNA damage checkpoint during cellular response to hydroxyurea during vegetative growth
Parent terms: is a normal cell cycle regulation during cellular response to hydroxyurea; is a normal S-phase DNA damage checkpoint
